Set: chromosome decondensation (GO:0051312)
Species: Drosophila melanogaster
Database: FlyEnrichr library GO Biological Process GeneRIF Predicted zscore
Set type: genes predicted for the term from their co-expression with genes already linked to it

Genes (25):
polybromo, CoRest, Cap-D2, mod(mdg4), Rox8, Sfmbt, dup, Chro, nito, Nup153, pzg, ago, asp, Cul1, Mgtor, mu2, Top2, Prp40, Hmr, Nup358, rig, Cenp-C, drosha, BubR1, mbt
